# Abnormal vision

Organism: Homo sapiens
Source: Enrichr library DisGeNET
Set type: genes associated with a disease
Resource: https://www.disgenet.org

Genes (77):
ABCA4, ABCD1, ADGRV1, ASPA, BAP1, BCOR, BTD, C1QTNF5, CA2, CDH23, CEP78, CIB2, CLCN7, CLRN1, COL18A1, COL4A1, COQ2, CTSD, CYSLTR2, ELMO2, EPM2A, FOXC1, GATA2, GNA11, GNAQ,
HADHA, HARS1, HLA-A, HMBS, HSD17B10, HSD17B4, IFT140, KIF1A, LAMC3, LSS, MFSD8, MT-ATP6, MT-CO3, MT-CYB, MT-ND1, MT-ND2, MT-ND4, MT-ND4L, MT-ND5, MT-ND6, MT-TS2, MYO7A, NHLRC1, NHS, PAX6,
PCDH15, PCYT1A, PDZD7, PEX13, PLA2G6, POLA1, POLG, PRDM5, PRPS1, SF3B1, SLC19A2, SMCHD1, SOST, SOX2, SRD5A3, ST3GAL5, TFG, TRIM44, USH1C, USH1G, USH2A, VCAN, WHRN, XYLT2, ZEB1,
ZNF469, ZNHIT3
